Relations of Homo sapiens CFAP300 in curated interaction databases, through Pathway Commons

CFAP300 interacts with ACTA2 (BioGRID) [PMID 33961781]; ATF1 (BioGRID) [PMID 25192599]; CCT3 (IntAct/BioGRID) [PMID 28514442]; CCT6B (BioGRID) [PMID 26186194]; COPS5 (IntAct/BioGRID) [PMID 21145461]; CUL2 (IntAct/BioGRID) [PMID 21145461]; CUL3 (IntAct/BioGRID) [PMID 21145461]; DDX39A (BioGRID) [PMID 32393512]; FBXO7 (BioGRID) [PMID 27503909]; FUS (BioGRID) [PMID 25192599]; H2AC12 (IntAct/BioGRID) [PMID 30021884]; H4C1 (IntAct/BioGRID) [PMID 30021884]; H4C11 (IntAct/BioGRID) [PMID 30021884]; H4C12 (IntAct/BioGRID) [PMID 30021884]; H4C13 (IntAct/BioGRID) [PMID 30021884]; H4C14 (IntAct/BioGRID) [PMID 30021884]; H4C15 (IntAct/BioGRID) [PMID 30021884]; H4C16 (IntAct/BioGRID) [PMID 30021884]; H4C2 (IntAct/BioGRID) [PMID 30021884]; H4C3 (IntAct/BioGRID) [PMID 30021884]; H4C4 (IntAct/BioGRID) [PMID 30021884]; H4C5 (IntAct/BioGRID) [PMID 30021884]; H4C6 (IntAct/BioGRID) [PMID 30021884]; H4C8 (IntAct/BioGRID) [PMID 30021884]; H4C9 (IntAct/BioGRID) [PMID 30021884].
CFAP300 interacts with ONECUT1 (BIND) [PMID 14988562]; TAB1 (BioGRID) [PMID 26186194]; TPM2 (IntAct/BioGRID) [PMID 26186194, 28514442].